PD242878
Homo sapiens, Probes & Drugs

Targets (4):
- MGAM (maltase-glucoamylase): biochemical pActivity 5.28
- GAA (alpha glucosidase): biochemical pActivity 5.28
- MGAM2 (maltase-glucoamylase 2 (putative)): biochemical pActivity 5.28
- SI (sucrase-isomaltase): biochemical pActivity 5.28
